# Lmx1a (LIM homeobox transcription factor 1 alpha)

Organism: Mus musculus
Source: DoRothEA, low-confidence levels D and E
Confidence scale: A (highest, curated) to E (lowest, predicted from motifs or co-expression)

Confidence E, positive mode of regulation (155):
4933427D14Rik, Abcc9, Acer2, Adarb2, Add1, Aicda, Angptl6, Apex1, Arhgef10l, Arhgef18, Asb11, Atf7ip2, Atg7, Bfar, Bnc2, Brd10, Btbd10, Bzw2, C3ar1, Ccdc116, Cd320, Cenpb, Cenpv, Cfap61, Clec4d,
Clec7a, Comp, Crmp1, Defb13, Dhrs7c, Dyrk4, Eif2ak1, Eif4g3, Elac2, Epb41l3, Fam107b, Fam234b, Fbxw10, Fcer2a, Focad, Frmd4a, Gjb6, Glod4, Gper1, Hdac9, Igsf21, Irx4, Itgae, Kank1, Kat14,
Klrb1, Klrb1a, Klrb1b, Klrb1c, Klrb1f, Klrk1, Ldah, Lipi, Litaf, Lmo1, Lpcat3, Macrod2, Mak, Marchf11, Med15, Meiob, Mettl3, Mid1, Mkrn2os, Mllt10, Mpdz, Mpv17l, Mthfr, Mug1, Mug2,
Myh8, Myo15a, Nav2, Nme4, Nsd2, Or10a4, Or4k2, Or51b4, Or7c70, Osgep, Pcgf3, Pcm1, Pdyn, Plekha5, Pparg, Prelid3a, Psmg4, Ptx4, Rad51ap2, Raf1, Ranbp9, Rbbp9, Rbfox1, Rbmy, Rexo1,
Rftn1, Rgs12, Rnf207, Rpgrip1, Rs1, Sdf2l1, Sdha, Sergef, Serpinb9, Serpinb9b, Serpinb9c, Serpinb9d, Serpinb9e, Serpinb9f, Serpinb9g, Serpinb9h, Sh3kbp1, Slc15a5, Slco1a1, Slco1a4, Slco1a5, Slco1a6, Slco1b2, Sorcs2, Sostdc1,
Srebf1, Stim1, Tas2r104, Tas2r105, Tas2r106, Tas2r107, Tas2r114, Tas2r120, Tas2r136, Tbc1d5, Tbl1x, Tent4a, Tfap2a, Tgif1, Tmem184a, Tmem221, Tmem236, Tnrc18, Trim6, Trim75, Ube4b, Upf2, Uty, Vps53, Vwf,
Washc1, Wipi2, Wnk1, Zfp317, Zscan10
